Organism: Mus musculus
Source: miEAA, miRWalk GO mature

microRNAs (10):
- mmu-miR-122-5p
- mmu-miR-149-5p
- mmu-miR-124-3p
- mmu-let-7e
- mmu-miR-26a-5p
- mmu-miR-425-5p
- mmu-miR-136-5p
- mmu-miR-375-3p
- mmu-let-7e-5p
- mmu-miR-7b-5p

microRNA set: GO0051770 positive regulation of nitric oxide synthase biosynthetic process
